Relations of Homo sapiens SLC12A2 in MSigDB transcription factor motif sets, through Pathway Commons

SLC12A2 has its expression controlled by ELK1; HNF1A; IL10; MEIS1; ONECUT1; REL; RELA; REPIN1; SP1; TGIF1.